Set: muscle cell fate commitment (GO:0042693)
Species: Caenorhabditis elegans
Database: WormEnrichr library Coexpression Predicted GO Biological Process 2018
Set type: genes predicted for the term from their co-expression with genes already linked to it

Genes (131):
- abch-1 (ABC transporter domain-containing protein)
- mksr-1 (B9 domain-containing protein 1)
- ces-1 (C2H2-type domain-containing protein)
- F57B9.1 (Putative pyridoxamine 5'-phosphate oxidase)
- nhx-1 (Sodium/hydrogen exchanger)
- clhm-1 (Calcium homeostasis modulator protein)
- tmem-231 (Transmembrane protein 231)
- bro-1 (Core-binding factor subunit beta homolog bro-1)
- bbs-8 (Tetratricopeptide repeat protein 8)
- vab-3 (Paired box protein 6 homolog)
- calf-1 (CAlcium channel Localization Factor)
- arl-3 (ADP-ribosylation factor-like protein 3)
- fax-1 (Nuclear hormone receptor family member fax-1)
- nphp-1 (Nephrocystin-1-like protein)
- cope-1 (Coatomer subunit epsilon)
- ldb-1 (LIM domain-binding protein 1;LIM interaction domain-containing protein)
- F14B4.1 (EGF-like domain-containing protein)
- cav-2 (Caveolin-2)
- osm-6 (Intraflagellar transport protein 52 C-terminal domain-containing protein)
- bus-18 (Lysophosphatidylinositol acyltransferase 10)
- swt-4 (Sugar transporter SWEET)
- srh-244 (Serpentine Receptor, class H)
- T09F5.1 (Hexosyltransferase)
- mksr-2 (B9 domain-containing protein 2)
- egl-18 (Putative transcription factor egl-18)
- ifta-2 (Intraflagellar transport associated protein 2)
- lpr-6 (LiPocalin-Related protein)
- atf-2 (Transcription factor atf-2)
- unc-42 (Homeobox protein unc-42)
- osm-12 (BBSome complex member bbs-7)
- daf-10 (Intraflagellar transport protein 122 homolog)
- B0205.4 (L-Fucosyltransferase)
- his-41 (putative histone H2B 3)
- ceh-36 (Homeobox protein ceh-36)
- lgc-27 (Neurotransmitter-gated ion-channel ligand-binding domain-containing protein)
- hlh-6 (Helix-loop-helix protein 6)
- egl-26 (Egg-laying defective protein 26)
- hlh-13 (Helix-loop-helix protein 13)
- pcm-1 (Protein-L-isoaspartate O-methyltransferase)
- wts-1 (Serine/threonine-protein kinase WARTS homolog)
- unc-86 (Transcription factor unc-86)
- srh-219 (Serpentine Receptor, class H)
- tbx-2 (T-box protein 2)
- W03F9.4 (Choline/carnitine acyltransferase domain-containing protein)
- dyf-1 (Tetratricopeptide repeat protein 30 homolog)
- ehn-3 (Zinc finger protein ehn-3)
- ceh-31 (Homeobox protein ceh-31)
- dma-1 (LRRCT domain-containing protein)
- eya-1 (Protein phosphatase eya-1)
- ergi-1 (Endoplasmic reticulum-Golgi intermediate compartment protein 1)
- egl-46 (Transcription factor egl-46)
- ttr-52 (Transthyretin-like protein 52)
- sym-2 (RNA-binding protein sym-2;RRM domain-containing protein)
- hmg-1.2 (High mobility group protein 1.2)
- F48F7.3 (Hexosyltransferase)
- T06C12.12 (Movement protein)
- lin-66 (GATA-type domain-containing protein)
- twf-2 (Twinfilin)
- tba-6 (Tubulin alpha chain)
- egl-38 (Paired box protein 5 homolog)
- bbs-1 (BBSome complex member BBS1)
- bus-17 (Hexosyltransferase)
- ceh-28 (Homeobox protein ceh-28)
- che-2 (WD_REPEATS_REGION domain-containing protein)
- skr-1 (Skp1-related protein)
- rabr-1 (RAB family)
- ceh-6 (Homeobox protein ceh-6)
- unc-69 (Short coiled-coil protein;Short coiled-coil protein homolog)
- fox-1 (Sex determination protein fox-1)
- pha-4 (Defective pharyngeal development protein 4)
- srh-127 (Serpentine Receptor, class H)
- ebax-1 (SWIM-type domain-containing protein)
- dyf-18 (Protein kinase domain-containing protein)
- sgn-1 (Sarcoglycan complex subunit protein)
- daf-19 (RFX-like transcription factor daf-19)
- erd-2.1 (ER lumen protein-retaining receptor erd-2.1)
- lin-11 (Protein lin-11)
- srh-25 (Serpentine Receptor, class H)
- W09D10.5 (N-acetylgalactosaminide beta-1,3-galactosyltransferase)
- tap-1 (TGF-beta-activated kinase 1 and MAP3K7-binding protein 1)
- mps-2 (MiRP K channel accessory Subunit)
- vps-25 (Vacuolar protein-sorting-associated protein 25)
- apm-3 (MHD domain-containing protein)
- F41E7.2 (Cation/H+ exchanger transmembrane domain-containing protein)
- arr-1 (Beta-arrestin arr-1)
- osm-5 (Intraflagellar transport protein 88 homolog)
- sfrp-1 (NTR domain-containing protein;Secreted frizzled-related protein 1;Secreted frizzled-related protein 5-like)
- Y71F9AR.2 (small monomeric GTPase)
- lim-7 (LIM/homeobox protein lim-7)
- hlh-14 (Helix-loop-helix protein 14)
- ast-1 (Transcription factor ast-1)
- galt-1 (Beta-1,4-galactosyltransferase galt-1)
- unc-30 (Homeobox domain-containing protein;Homeobox protein unc-30)
- hch-1 (Zinc metalloproteinase nas-34)
- ncap-1 (NECAP PHear domain-containing protein)
- bbs-2 (BBSome complex member bbs-2)
- F47G4.4 (WD_REPEATS_REGION domain-containing protein)
- lsy-2 (Zinc finger protein lsy-2)
- K07C11.10 (BBSome-interacting protein 1)
- sdn-1 (Syndecan;putative syndecan)
- lim-4 (LIM/homeobox protein lim-4)
- mig-1 (Frizzled-4)
- tmem-218 (uncharacterized protein)
- mig-2 (Ras-related C3 botulinum toxin substrate 1;Signal recognition particle protein)
- ric-19 (Resistance to inhibitors of cholinesterase protein 19)
- ceh-22 (Homeobox domain-containing protein;Homeobox protein ceh-22)
- R04B3.2 (Glycosylasparaginase beta chain)
- hlh-15 (Helix-loop-helix protein 15)
- unc-3 (Transcription factor unc-3)
- nmgp-1 (Neuronal Membrane GlycoProtein)
- aptf-1 (Transcription factor aptf-1)
- ztf-3 (C2H2-type domain-containing protein)
- ceh-34 (Homeobox protein ceh-34)
- ift-20 (Intraflagellar transport protein 20 homolog)
- mbk-2 (Dual specificity tyrosine-phosphorylation-regulated kinase mbk-2)
- C56G2.4 (uncharacterized protein)
- sorf-1 (Suppressor of organelle fusion 1)
- ZK792.7 (Calcineurin-like phosphoesterase domain-containing protein;Inner membrane protein)
- unc-115 (Actin-binding lim zn-finger protein limatin involved in axon guidance)
- lgc-20 (Neurotransmitter-gated ion-channel ligand-binding domain-containing protein)
- C56E6.2 (Ras-related protein Rab-21)
- nhr-23 (Nuclear hormone receptor family member nhr-23)
- mec-8 (RRM domain-containing protein)
- che-13 (Intraflagellar transport protein che-13)
- mks-3 (Meckelin)
- hbl-1 (C2H2-type domain-containing protein;Hunchback-like protein)
- jbts-14 (Transmembrane protein 237 homolog)
- lpr-1 (Lipocalin domain-containing protein;Lipocln_cytosolic_FA-bd_dom domain-containing protein)
- mab-20 (Semaphorin-2A)
- cnd-1 (Neurogenic differentiation factor 1)
- mab-21 (Protein male abnormal 21)
